# acyltransferase activity, transferring groups other than amino-acyl groups (GO:0016747)

Organism: Mus musculus
Source: miEAA, GO Annotations indirect mature

microRNAs (21):
- mmu-miR-1306-5p
- mmu-miR-149-5p
- mmu-miR-17-5p
- mmu-miR-181a-5p
- mmu-miR-1900
- mmu-miR-297a-5p
- mmu-miR-362-5p
- mmu-miR-3966
- mmu-miR-466d-5p
- mmu-miR-466h-5p
- mmu-miR-466i-5p
- mmu-miR-466j
- mmu-miR-466k
- mmu-miR-466l-5p
- mmu-miR-466m-5p
- mmu-miR-466n-5p
- mmu-miR-669m-5p
- mmu-miR-692
- mmu-miR-694
- mmu-miR-764-5p
- mmu-miR-9-5p
